Organism: Homo sapiens
Source: Enrichr library ClinVar 2025
Set type: genes associated with a disease
Resource: https://www.ncbi.nlm.nih.gov/clinvar/

Genes (9):
BMPR2, EDA, GREM2, LRP6, MSX1, PAX9, TSPEAR, WNT10A, WNT10B

Set: TOOTH AGENESIS
